Organism: Homo sapiens
Source: Harmonizome dataset GO Molecular Function Annotations
Set type: molecular function
Association: gene-molecular function associations from curated gene annotations
Measurement: association by literature curation

Genes (11):
ATM, PIK3C2A, PIK3C2B, PIK3C2G, PIK3C3, PIK3CA, PIK3CB, PIK3CD, PIK3CG, PIK3R2, PIK3R3

Gene set: 1-phosphatidylinositol-3-kinase activity
Catalysis of the reaction: 1-phosphatidyl-1D-myo-inositol + ATP = a 1-phosphatidyl-1D-myo-inositol 3-phosphate + ADP + 2 H(+). (Gene Ontology, GO_0016303)
Link: http://amigo.geneontology.org/amigo/term/GO:0016303
